abnormality of movement
Homo sapiens, Harmonizome dataset GWASdb SNP-Phenotype Associations

An abnormality of movement with a neurological basis characterized by changes in coordination and speed of voluntary movements. (Human Phenotype Ontology, HP_0100022)

Link: http://jjwanglab.org/gwasdb/gwasdb2/gwasdb2/go_trait/HP:0100022
Set type: phenotype
Association: gene-phenotype associations by manual GWAS curation
Measurement: genetic association by data aggregation from genome-wide association and other genetic association studies

Genes (275):
TRIM26, ITIH3, MIR137HG, CNNM2, ANK3, SYNE1, CACNA1C, POLR1H, GPC6, MOBP, AS3MT, NT5C2, TENM4, CACNB2, CSMD1, AK8, ITGAE, ASTN2, ITGA11, SLC1A2, TCF4, MUCL3, CFAP221, RERE, CSMD2,
PALS2, BRD2, PRKG1, EMP2, MIR99AHG, ATP2C2, PIWIL4, CPLX2, MAN2A2, CEP112, GRM5, FERMT3, RYR1, NUCB1, FLNC, KIF21B, KIF6, TLL2, PALB2, BMPR1B, MAP1B, ANKS1B, PPP2R2B, DNM1, ADAMTS2,
PTCD3, ZNF423, GPR139, NCKAP5, SLCO3A1, CHMP7, MMP24, PAWR, NAV2, LRRC7, DNMT3B, CFAP43, STIP1, MAPRE1, TRPT1, SEMA3A, UGT1A10, UNC5B, IL16, NHEG1, PTPN14, PARD3B, GLT8D1, MRM2, SUPT3H,
GRIK1, SNORC, CREB5, EFCAB8, ARSB, MAD1L1, KMT2A, NT5DC3, KIRREL3, ZMIZ1, MARK2, ST6GAL1, KCNIP4, FGF14, TCERG1L, ATP8B1, NTRK3, FOXP1, TRIO, PKD1L2, BCL11A, MYRFL, CLEC17A, NEURL1, GRIN2A,
PKD1L3, PRPF3, CDH13, SULF2, RASGRF2, NMRAL2P, ZNF804A, LOC100652824, MYT1L, CRYGC, HDAC4, NOS1, REEP5, ZNF544, ELOVL6, FHIT, MAGI2, ATXN2, C14orf39, SH2B3, CELF2, RBFOX1, NAPRT, RGL1, PPM1H,
TNFSF14, ITPR2, HK1, SH3BP5, NXPH1, SRGAP1, PHF2P1, NYAP2, AGBL1, DNAJC10, PLXNA2, DOCK10, PLCL1, FURIN, PRKAG2, ZNF75A, DOCK9, ATXN1, PTPRJ, DHCR7, LARGE1, ERICH3, PTPRG, YAE1, IL20RA,
TLL1, PCSK2, WIPI1, GRID2, LOC100132891, NADSYN1, DCLK1, ELOC, AAA1, PRUNE2, SPOCK3, PEX5L, GALNT13, SLIT1, CAMK1D, GPX6, ATP11A, XPO1, MYBPC1, NRXN1, TRIOBP, MAP2K3, XKR3, MED27, ALDH1L1-AS2,
KANK2, HKDC1, LOC63930, ACSL1, ITGA1, ADCYAP1R1, ZNF385B, GRM7, NPAS3, PUM2, HDGFL3, THSD7B, STX8, MDGA2, CNTNAP5, NSD1, ADAMTSL1, DNAJC6, CALCR, KCNIP1, CCSER1, RORA, LHFPL6, LENG8, RYR3,
NTM, TBC1D22A, GLI2, TAF2, RUFY4, CNTN5, FLRT2, CDCP1, XKR4, SAMD3, KCTD1, EEPD1, SLC6A1, IQGAP2, ACADM, UVRAG, TNR, RASSF2, PIP4K2B, MYO5B, TMEM132B, NUAK1, STC2, HNF1B, SLC38A1,
NUMB, SIRPB1, GPC5, SLC24A3, DSCC1, ADCK1, LRP1B, TP53BP1, GNB1L, ADCY10, NXN, PIK3R1, AKAP6, KRT71, CRTAC1, IRAK2, ADAMTS1, ZNF516, COX7B2, NCAM2, CADPS2, CPLX4, ZNF385D, SLC67A2, DDX27,
CHRNA7, CPA1, MAP1A, E2F3, KSR2, CPA5, ZFAT, MAST3, EMP3, SEL1L3, MAP3K5, ADAMTS16, CHST4, ST8SIA1, CLECL1, URB2, CASC15, POU6F2, LOC100506023, SLC35H1, SARDH, GRIK4, PPP1R1C, GFI1B, DENND3
